microRNA set: perineuronal net (GO:0072534)
Species: Homo sapiens
Database: miEAA, GO Annotations indirect mature

microRNAs (99):
- hsa-miR-3619-5p
- hsa-miR-6801-5p
- hsa-miR-450b-5p
- hsa-miR-5197-3p
- hsa-miR-627-3p
- hsa-miR-6734-3p
- hsa-miR-518e-5p
- hsa-miR-133b
- hsa-miR-3667-3p
- hsa-miR-147a
- hsa-miR-548an
- hsa-miR-557
- hsa-miR-24-3p
- hsa-miR-4668-5p
- hsa-miR-342-3p
- hsa-miR-518d-5p
- hsa-miR-302c-5p
- hsa-miR-377-3p
- hsa-miR-4645-5p
- hsa-miR-107
- hsa-miR-519b-5p
- hsa-miR-6818-5p
- hsa-miR-5003-3p
- hsa-miR-129-5p
- hsa-miR-509-3p
- hsa-miR-130a-5p
- hsa-miR-6777-3p
- hsa-miR-335-5p
- hsa-miR-4717-3p
- hsa-miR-3148
- hsa-miR-133a-3p
- hsa-miR-3714
- hsa-miR-6165
- hsa-miR-623
- hsa-miR-23b-3p
- hsa-miR-526a-5p
- hsa-miR-4673
- hsa-miR-3978
- hsa-miR-3185
- hsa-miR-5587-5p
- hsa-miR-761
- hsa-miR-5010-3p
- hsa-miR-214-3p
- hsa-miR-520c-5p
- hsa-miR-518f-5p
- hsa-miR-507
- hsa-miR-6124
- hsa-miR-4530
- hsa-miR-4305
- hsa-miR-4755-5p
- hsa-miR-186-3p
- hsa-miR-4780
- hsa-miR-103a-3p
- hsa-miR-2276-3p
- hsa-miR-711
- hsa-miR-1911-3p
- hsa-miR-4666b
- hsa-miR-335-3p
- hsa-miR-8068
- hsa-miR-508-5p
- hsa-miR-6867-5p
- hsa-miR-578
- hsa-miR-522-5p
- hsa-miR-580-5p
- hsa-miR-1257
- hsa-miR-523-5p
- hsa-miR-23a-3p
- hsa-miR-204-5p
- hsa-miR-5006-3p
- hsa-miR-4455
- hsa-miR-23c
- hsa-miR-4793-5p
- hsa-miR-4777-5p
- hsa-miR-4733-3p
- hsa-miR-1250-3p
- hsa-miR-519a-5p
- hsa-miR-3938
- hsa-miR-519c-5p
- hsa-miR-3145-5p
- hsa-miR-574-5p
- hsa-miR-6502-3p
- hsa-miR-218-5p
- hsa-miR-181a-5p
- hsa-miR-552-5p
- hsa-miR-5011-3p
- hsa-miR-21-5p
- hsa-miR-5195-3p
- hsa-miR-3680-3p
- hsa-miR-211-5p
- hsa-miR-361-3p
- hsa-miR-548as-3p
- hsa-miR-4436b-5p
- hsa-miR-145-5p
- hsa-miR-1286
- hsa-miR-643
- hsa-miR-4742-5p
- hsa-miR-545-3p
- hsa-miR-6830-3p
- hsa-miR-6780b-3p
